# protein/peptide accumulation: decreased (lithium chloride)

Organism: Saccharomyces cerevisiae S288C
Source: Saccharomyces Genome Database phenotype annotations

Genes whose perturbation gives this phenotype (5):
- CAF20 (Caf20p): null, classical genetics, 50% reduction in the levels of Pgm2p in the presence of lithium chloride PMID:39596839
- ECM32 (RNA helicase): null, classical genetics, 50% reduction in the levels of Pgm2p in the presence of lithium chloride PMID:39596839
- NAM7 (ATP-dependent RNA helicase NAM7): null, classical genetics, reduced levels of Pgm2p in lithium chloride treated cells PMID:32785068
- PUS2 (pseudouridine synthase PUS2): null, classical genetics, reduced levels of Pgm2p in lithium chloride treated cells PMID:32785068
- RPL27B (60S ribosomal protein eL27 RPL27B): null, classical genetics, reduced levels of Pgm2p in lithium chloride treated cells PMID:32785068

Parent terms: is a protein/peptide accumulation: decreased
